# MAD1L1

Organism: Homo sapiens
Source: Harmonizome dataset Pathway Commons Protein-Protein Interactions
Set type: interacting protein
Association: protein-protein associations from low-throughput or high-throughput protein-protein interaction data
Measurement: association by data aggregation

MAD1 mitotic arrest deficient-like 1 (yeast). MAD1L1 is a component of the mitotic spindle-assembly checkpoint that prevents the onset of anaphase until all chromosome are properly aligned at the metaphase plate. MAD1L1 functions as a homodimer and interacts with MAD2L1. MAD1L1 may play a role in cell cycle control and tumor suppression. Alternative splicing results in multiple transcript variants. [provided by RefSeq, Jan 2015] (NCBI Entrez Gene Database, 8379)

Genes (812):
RPS6KB2, SNUPN, CAND1, CCT5, ACTB, PKM, NELFB, GTPBP4, EXOC1, DDX42, RPS13, MLKL, PPL, PKMYT1, CLASP1, RPL22, NCOR1, ORC2, UPF1, CCT4, INTS13, LAS1L, FHOD1, EFTUD2, SNW1,
INTS12, SCAF8, ELP1, THOC1, POLR3E, COPS3, PNN, TAF5L, MORF4L1, SRP68, CSTF3, TPR, CDK9, NCAPG, GDI2, NAT10, YEATS4, SRP54, USP39, NEXN, MYL6B, SFI1, STAG2, ANXA7, SMARCC2,
BZW2, CHD8, EIF4A1, UMPS, GEMIN6, SRSF3, DHX8, RPS25, AURKB, PAK1, RBM45, BAG5, GNB3, YWHAE, DDX17, HSPA8, ACTR3, NUF2, WDR18, RNF17, SEC23A, SIN3A, HNRNPA0, HUWE1, RPL23A,
EIF2B1, SUMO1, MELK, SFPQ, BCLAF1, CDK12, HSPD1, PLK1, PSTPIP2, EXOC4, EIF3H, EIF2S3, AP1B1, SIN3B, SPRR2B, EEF1A1P5, DSP, ANXA8L1, HAUS7, PSMC5, MTA2, VPS36, GCN1, HELLS, SMARCA2,
SCYL2, MYH9, LENG9, LRRC47, CHD1L, MED12, HIRA, ADNP, GAPDH, PCBP2, PSMD12, ARCN1, DIDO1, SMARCAD1, SNX12, USO1, CCT6A, TAF9, PUF60, UBN1, GTPBP1, TEX11, NUDC, FUS, SMCHD1,
CDC23, EIF5B, HNRNPH1, SUPT16H, PRPF6, PARP4, SCRIB, ECT2, PUM2, IPO9, INTS3, BUB3, ANAPC5, INTS1, DNAJA1, IDE, PPP1R12A, CKS2, APBB1IP, RPS6KA4, EIF3B, VRK1, NSUN2, MARK2, SRSF2,
EPPK1, CEP55, CDC20, SUGT1, SPRR2E, INTS6, TARDBP, MAD2L1, AFG2B, EIF2D, ERCC1, ZBTB7C, PRPF8, PPM1D, MAP2K2, DDX3Y, CORO1C, RAVER1, FANCI, ILF3, BABAM1, ARAP1, SNRNP200, PICALM, HNRNPC,
TRIP13, RBM15, PARP1, G3BP2, SPTBN1, RPL4, DYNC1LI2, DOCK2, CDC26, DYNC1LI1, SRSF5, PCF11, TUBB4B, PCBP1, RBBP5, NUDT21, WDR33, PRKDC, HNRNPD, KHSRP, GEMIN4, ENAH, UPF2, KIF2C, HIC2,
SF3A1, TUFM, NR2F2, BID, PARVA, KPNA1, RBBP7, KNL1, AMOTL2, TMOD3, USP10, LMO7, CDK17, MSH6, BRD8, DDX5, COPS6, EXOC3, RAD50, SEC23B, RACGAP1, ARFGEF2, CCT2, INSR, MED12L,
HBS1L, RPS14, ARHGEF1, NIPBL, PABPC1, SYNCRIP, EPB41L3, CNOT10, PALM2AKAP2, EIPR1, U2AF1, TRRAP, CNOT12, ELAVL1, RCOR1, GATAD2A, LIMS1, RIF1, SMARCC1, MSH2, RPL7A, MLH1, VIM, CCT3, CLP1,
MAGED2, MED16, ZW10, RAD18, HDAC2, GPS2, TAOK1, PSMD11, PTBP3, CCT7, EXOC5, NACC1, IRF3, RBM4, ANAPC1, IPO5, EXOC2, WDR5, ANAPC2, COIL, UBE2S, PSMD13, NUP155, KIF11, MATR3,
DDX39B, SPEN, BUB1, DOCK8, ABCF1, EIF4A3, BLM, ATRX, RTRAF, CSK, RNF130, SREK1, CDC16, TTK, SKP1, ANXA11, WEE1, DOCK1, ANXA4, SF3B2, AHSG, ATM, BZW1, ATR, GTF3C1,
SRSF11, SHC1, AAR2, CCNB2, TRAF6, COPB1, RANGAP1, UBE2M, DNM1L, NR2C2, CPNE3, RBBP4, VPS51, POLR2A, NRDC, RBM39, NCOR2, GNB4, ILF2, CCNT1, CCNB1, TUBB, LRRC1, TUBGCP3, PUM1,
CHD3, HNRNPA2B1, PDCD6IP, PRKAG1, MRPS27, ZZEF1, TSG101, DOCK5, SMC1A, WRNIP1, SPTAN1, DPF2, DTYMK, EIF2B5, MTA3, TUBGCP2, TJP1, RNF32-DT, VPS53, TRUB1, MAP2K7, KIF20A, PAXIP1, DDX1, EHD1,
BSG, RIOK1, FERMT1, RPL12, UBE2N, HSP90AA1, EPS8L2, HSPB1, PBRM1, HSP90B1, YTHDC2, UBA5, RALY, SSUH2, CPSF2, U2AF2, GNB2, PGK1, HNRNPA1, PRPF40A, CDC27, TYMP, TAF12, SRSF4, MLX,
SEC31B, RPL8, ETF1, EXOSC6, SMN2, NEK2, EIF3I, GTF3C3, FASN, SEC24C, PLEC, SMC3, POLR1C, FOLR1, DNM2, MVP, PIK3R4, RFC3, ACIN1, PSMC6, SERPINB5, SNRNP40, DDX19A, EIF4G2, RBM10,
CCNA2, RFC2, NOLC1, CDK1, HNRNPA1L2, IPO7, EHD4, NUP153, NFKB2, ARFIP1, RXRB, CTTN, DYNC1H1, EHMT1, PFKP, YLPM1, PRPF3, COPG1, KCTD9, PARVB, RPL24, PKP3, CA2, RBM17, SPTBN2,
TRMT1L, VASP, TUBB3, HIP1R, PSMC4, CUL1, TUBA1C, RBMX, EXOC7, FIP1L1, DDB1, HNRNPU, HNRNPM, RAE1, PAK4, POLE, SF3B4, TLN2, UBE2Q1, THOC2, GNB1, TSGA10, SNAPC4, GNAS, TOX4,
CLINT1, XPO6, RPL36, CKS1B, CAPZA2, HNRNPR, NPM1, YBX3, BRD4, BRD7, CAPZA1, MAP2K3, NBN, LDLRAP1, DIAPH1, POGZ, NRG1, POLR3D, CDC73, KIFBP, DDX47, EIF2S2, SHROOM3, DHX15, EIF2S1,
BUB1B, U2SURP, PRP4K, COPG2, TUBA3E, NR2F6, MYBBP1A, ANLN, IK, EIF2B3, RFX5, KPNA2, SF3B3, CDK5, KNSTRN, MNT, CKAP5, PTBP2, TNPO1, CHD4, SKP2, DDX23, CPSF7, GATAD2B, SMC2,
C1orf52, METTL13, NME4, SMARCD1, STAG1, GTF3C2, RANBP2, PCNT, ARF5, ACTL6A, TLN1, DCTN2, CHEK1, MACF1, TCP1, DDX41, SEH1L, SETX, SMARCE1, VPS52, CTNNA1, EZR, OXSR1, TMPO, NELFCD,
SUPV3L1, EIF3G, RPL3, ILK, NSF, MRE11, DRG1, HLTF, PPP1CA, UCHL5, CCNO, TPX2, LMNA, RPLP0, TUBA1A, EXOSC10, HSPA5, RTCB, FANCD2, TRIM28, RPS18, SNRPB2, MPP2, PWP1, EIF4A2,
CHD7, RBM14, XPO5, RING1, DLG5, AHNAK, RCN1, KIF24, KMT2D, SEPTIN9, NCAPD2, KHDRBS1, POLR2E, CDKN1B, STAT3, GOLGA2, CDK3, API5, HSP90AB1, SRSF7, EEFSEC, ROCK2, TBL1XR1, MAGEE2, HNRNPK,
ERAL1, COPB2, STK24, TNFAIP2, AKAP8, SND1, FAM131C, HNRNPAB, RUVBL1, DIAPH3, CAPG, MYO15B, DDX19B, MORF4L2, CDKN1C, PSMD3, SNX2, STAB1, ESPL1, MAX, CNOT1, PPIA, BCL7C, DEPDC7, INTS8,
AFG2A, SF3B1, KDM1A, SF3A2, SRRM1, PDLIM7, CPSF3, FLNB, RPL13, CPS1, DMAP1, NSUN5, SENP3, TRIP12, VAT1, NONO, HSPA12A, CCT8, RAD21, TRIM29, SVIL, BRD2, PSMD2, CPSF1, ARHGEF2,
RPL31, SRSF6, EDC4, CARD10, SQSTM1, CHERP, CTNND1, NUDT5, RFX1, SRSF1, PURA, ITPK1, ETV6, ERCC6L, USP48, CPSF4, GNA14, KPNB1, ANAPC7, SNRPD3, RPS19, MTREX, TFG, SRP72, SF3A3,
MAD2L1BP, PSMC1, PELO, TPM3, CNOT3, FUBP1, TUBG1, NINL, SHOC2, KIF4A, BAZ1A, SNRPA1, FAF1, FEN1, RPL19, PABPN1, HDAC1, GOLGB1, GTF3C5, PSMC3, NCAPH, XRN2, NUCLEOLIN, SSBP1, UBL4A,
PKN2, SNRPE, TUBA4A, CDC25C, KIF27, DNAJC13, SNRNP70, SART1, GTF2I, HTATSF1, NF1, TRIM21, SNRPA, TOR1AIP1, EIF2B4, CDKN2AIP, UBC, ARF4, RFC5, BCAS2, THAP1, SPECC1, DCTN1, NDC80, SYMPK,
DDX3X, LRRC40, IQGAP1, LRWD1, HNRNPF, PPP2R1B, BTAF1, AURKA, ARGLU1, GMPS, ANAPC4, XRCC6, MED4, RNF2, NFIC, VPS33B, NUP93, ACTR1A, AQR, USP24, EBNA1BP2, MYL6, KANSL1, HNRNPA3, HSPA1L,
EWSR1, MAP7, GSPT1, PTBP1, TAF15, PRCC, RFC4, ZNF326, SRRM2, PFKM, TUBGCP4, ZC3HC1, TUBB1, PRPF19, ARID1A, ZNF638, HSPA6, SMARCB1, SEPTIN7, DDX46, MDN1, WAPL, TMEM109, SMC4, EIF3L,
ELF2, EEF1A2, EEF1A1, PSMC2, UNC45A, OLA1, KTI12, RUVBL2, THRAP3, PLRG1, WIZ, SMARCA5, RPS3, FYTTD1, SPRR2A, MISP, YY1, NUP107, RBM7, GULP1, NIBAN2, PPP2R1A, PPFIA1, CWC15, ORC3,
DDX6, SNRPD1, PELP1, EIF2B2, COPA, DDX39A, COPS5, MAP2K4, TRAP1, KIF21A, METTL21C, SRP19, BRIX1, CSE1L, HDLBP, GSDME, PSMD1, VPS33A, GTF3C4, TIAL1, POLD1, LUC7L2, ANXA8, CDC5L, PHGDH,
MBD3, ACTR2, DDX21, NUP37, AP3B1, UBTF, ABCF3, EIF3E, DHX9, GNAI2, TWF1, TANC2

Link: http://www.ncbi.nlm.nih.gov/gene/8379
